# acute kidney failure

Organism: Mus musculus
Source: Alliance of Genome Resources disease annotations
Evidence codes: IEA electronic annotation

Abrupt reduction in kidney function. Acute kidney injury encompasses the entire spectrum of the syndrome including acute kidney failure; ACUTE KIDNEY TUBULAR NECROSIS; and other less severe conditions.

Associated genes (210):
- Ace (angiotensin I converting enzyme): implicated via orthology, IEA based on Ace (Rno)
- Ace2: marker via orthology, IEA based on Ace2 (Rno)
- Aco1: marker via orthology, IEA based on Aco1 (Rno)
- Acvr2b: implicated via orthology, IEA based on ACVR2B (Hsa)
- Adam17: marker via orthology, IEA based on Adam17 (Rno)
- Adam2 (a disintegrin and metallopeptidase domain 2): marker via orthology, IEA based on Adam2 (Rno)
- Adamts1: marker via orthology, IEA based on Adamts1 (Rno)
- Adipoq: implicated via orthology, IEA based on ADIPOQ (Hsa)
- Adm: implicated via orthology, IEA based on ADM (Hsa) | marker via orthology, IEA based on Adm (Rno)
- Adrb2: marker via orthology, IEA based on Adrb2 (Rno) | implicated via orthology, IEA based on ADRB2 (Hsa), Adrb2 (Rno)
- Ager: implicated via orthology, IEA based on AGER (Hsa)
- Alad: marker via orthology, IEA based on Alad (Rno)
- Alb: marker via orthology, IEA based on ALB (Hsa)
- Alox5: implicated via orthology, IEA based on Alox5 (Rno)
- Ambp: implicated via orthology, IEA based on AMBP (Hsa)
- Anxa1: implicated via orthology, IEA based on Anxa1 (Rno)
- Anxa5: implicated via orthology, IEA based on ANXA5 (Hsa)
- Apaf1: marker via orthology, IEA based on Apaf1 (Rno)
- Apoa1: implicated via orthology, IEA based on APOA1 (Hsa)
- Ar: marker via orthology, IEA based on Ar (Rno)
- Arg1: marker via orthology, IEA based on Arg1 (Rno)
- Arg2 (arginase type II): marker via orthology, IEA based on Arg2 (Rno)
- Atm: marker via orthology, IEA based on Atm (Rno)
- Avpr1a: implicated via orthology, IEA based on Avpr1a (Rno)
- Azgp1: marker via orthology, IEA based on AZGP1 (Hsa)
- B2m: marker via orthology, IEA based on B2m (Rno)
- Bad: marker via orthology, IEA based on Bad (Rno)
- Bax: marker via orthology, IEA based on Bax (Rno)
- Bcl2: marker via orthology, IEA based on Bcl2 (Rno)
- Bcl2l1: marker via orthology, IEA based on Bcl2l1 (Rno)
- Becn1: marker via orthology, IEA based on Becn1 (Rno)
- Bnip3: marker via orthology, IEA based on Bnip3 (Rno)
- C3: marker via orthology, IEA based on C3 (Rno)
- Calca: implicated via orthology, IEA based on Calca (Rno)
- Capn1: marker via orthology, IEA based on Capn1 (Rno)
- Casp1: implicated via orthology, IEA based on Casp1 (Rno)
- Casp12: marker via orthology, IEA based on Casp12 (Rno)
- Casp3: marker via orthology, IEA based on Casp3 (Rno)
- Casp7: marker via orthology, IEA based on Casp7 (Rno)
- Ccl2: implicated via orthology, IEA based on Ccl2 (Rno)
- Ccl3: marker via orthology, IEA based on CCL3 (Hsa)
- Ccn2: marker via orthology, IEA based on Ccn2 (Rno)
- Cd40 (CD40 antigen): implicated via orthology, IEA based on Cd40 (Rno)
- Cdkn1b: marker via orthology, IEA based on Cdkn1b (Rno)
- Cfh: marker via orthology, IEA based on Cfh (Rno) | implicated via orthology, IEA based on CFH (Hsa)
- Cfhr4: marker via orthology, IEA based on Cfh (Rno) | implicated via orthology, IEA based on CFH (Hsa)
- Clu: marker via orthology, IEA based on Clu (Rno)
- Crp: marker via orthology, IEA based on Crp (Rno) | implicated via orthology, IEA based on CRP (Hsa)
- Cs: implicated via orthology, IEA based on Cs (Rno)
- Csf1: marker via orthology, IEA based on CSF1 (Hsa)
- Csl (citrate synthase like): implicated via orthology, IEA based on Cs (Rno)
- Ctla4: implicated via orthology, IEA based on CTLA4 (Hsa)
- Cyp19a1: implicated via orthology, IEA based on Cyp19a1 (Rno)
- Cyp27b1: implicated via orthology, IEA based on Cyp27b1 (Rno)
- Cyp2e1: marker via orthology, IEA based on Cyp2e1 (Rno)
- Daxx: marker via orthology, IEA based on DAXX (Hsa)
- Ddit3: marker via orthology, IEA based on Ddit3 (Rno)
- Dhfr: marker via orthology, IEA based on Dhfr (Rno)
- Drd3: implicated via orthology, IEA based on Drd3 (Rno)
- Ece1: marker via orthology, IEA based on Ece1 (Rno)
- Egf: marker via orthology, IEA based on EGF (Hsa), Egf (Rno)
- Egfr: marker via orthology, IEA based on Egfr (Rno)
- Egln1 (egl-9 family hypoxia-inducible factor 1): marker via orthology, IEA based on Egln1 (Rno)
- Egln3: marker via orthology, IEA based on Egln3 (Rno)
- Elane: implicated via orthology, IEA based on Elane (Rno)
- Eng (endoglin): marker via orthology, IEA based on Eng (Rno)
- Ep300: marker via orthology, IEA based on Ep300 (Rno)
- Epas1: implicated via orthology, IEA based on Epas1 (Rno)
- Epo: implicated via orthology, IEA based on EPO (Hsa)
- F3: marker via orthology, IEA based on F3 (Rno)
- Fas: marker via orthology, IEA based on FAS (Hsa), Fas (Rno)
- Fasl (Fas ligand): marker via orthology, IEA based on Faslg (Rno)
- Fcgr1: implicated via orthology, IEA based on FCGR1A (Hsa)
- Fga: marker via orthology, IEA based on Fga (Rno)
- Fgb: implicated via orthology, IEA based on FGB (Hsa) | marker via orthology, IEA based on Fgb (Rno)
- Fgfr2: implicated via orthology, IEA based on Fgfr2 (Rno)
- Fgg: marker via orthology, IEA based on Fgg (Rno)
- Fis1: marker via orthology, IEA based on Fis1 (Rno)
- Fn1: marker via orthology, IEA based on Fn1 (Rno)
- G6pd2: marker via orthology, IEA based on G6pd (Rno)
- G6pdx: marker via orthology, IEA based on G6pd (Rno)
- Gatm: marker via orthology, IEA based on Gatm (Rno)
- Gfer: implicated via orthology, IEA based on GFER (Hsa), Gfer (Rno) | marker via orthology, IEA based on Gfer (Rno)
- Glo1: implicated via orthology, IEA based on GLO1 (Hsa), Glo1 (Rno)
- Got2: marker via orthology, IEA based on Got2 (Rno)
- Gpt: marker via orthology, IEA based on Gpt (Rno)
- Gpx3: marker via orthology, IEA based on GPX3 (Hsa), Gpx3 (Rno)
- Gpx4: marker via orthology, IEA based on Gpx4 (Rno)
- Gsr: marker via orthology, IEA based on Gsr (Rno)
- Gstm1: marker via orthology, IEA based on Gstm1 (Rno)
- Gstp1: marker via orthology, IEA based on GSTP1 (Hsa)
- Gstp2: marker via orthology, IEA based on GSTP1 (Hsa)
- Gstp3: marker via orthology, IEA based on GSTP1 (Hsa)
- Gstt1: marker via orthology, IEA based on Gstt1 (Rno)
- H2ax: marker via orthology, IEA based on H2ax (Rno)
- Has1 (hyaluronan synthase 1): marker via orthology, IEA based on Has1 (Rno)
- Has2: marker via orthology, IEA based on Has2 (Rno)
- Havcr1: marker via orthology, IEA based on HAVCR1 (Hsa), Havcr1 (Rno)
- Hbegf: marker via orthology, IEA based on Hbegf (Rno)
- Hc: marker via orthology, IEA based on C5 (Rno) | implicated via orthology, IEA based on C5 (Rno)
- Hdac3: marker via orthology, IEA based on Hdac3 (Rno)
- Hdac5: marker via orthology, IEA based on Hdac5 (Rno)
- Hes1: marker via orthology, IEA based on Hes1 (Rno)
- Hgf: implicated via orthology, IEA based on Hgf (Rno)
- Hif1a: marker via orthology, IEA based on Hif1a (Rno) | implicated via orthology, IEA based on Hif1a (Rno)
- Hmox1: implicated via orthology, IEA based on Hmox1 (Rno)
- Hp: marker via orthology, IEA based on Hp (Rno)
- Hsf1: marker via orthology, IEA based on Hsf1 (Rno)
- Hsp90aa1: implicated via orthology, IEA based on Hsp90aa1 (Rno)
- Hsp90b1: implicated via orthology, IEA based on Hsp90b1 (Rno)
- Hspa5: marker via orthology, IEA based on Hspa5 (Rno)
- Hspa8: marker via orthology, IEA based on Hspa8 (Rno)
- Hyal1: marker via orthology, IEA based on Hyal1 (Rno)
- Hyal2: marker via orthology, IEA based on Hyal2 (Rno)
- Icam1: marker via orthology, IEA based on Icam1 (Rno)
- Igf1r: marker via orthology, IEA based on Igf1r (Rno)
- Ikbkb (inhibitor of kappaB kinase beta): implicated via orthology, IEA based on Ikbkb (Rno)
- Il10: implicated via orthology, IEA based on Il10 (Rno)
- Il18: implicated via orthology, IEA based on Il18 (Rno)
- Il1b: marker via orthology, IEA based on Il1b (Rno)
- Il1rn: implicated via orthology, IEA based on IL1RN (Hsa)
- Il6: marker via orthology, IEA based on IL6 (Hsa)
- Inhbb: marker via orthology, IEA based on Inhbb (Rno)
- Itgb2: marker via orthology, IEA based on ITGB2 (Hsa) | implicated via orthology, IEA based on Itgb2 (Rno)
- Itgb2l: marker via orthology, IEA based on ITGB2 (Hsa)
- Kcnj11: marker via orthology, IEA based on Kcnj11 (Rno)
- Kl: marker via orthology, IEA based on Kl (Rno)
- Lcn2: marker via orthology, IEA based on LCN2 (Hsa), Lcn2 (Rno)
- Lep: implicated via orthology, IEA based on Lep (Rno)
- Lgals3: marker via orthology, IEA based on Lgals3 (Rno)
- Map1lc3a: marker via orthology, IEA based on Map1lc3a (Rno)
- Map3k5: implicated via orthology, IEA based on Map3k5 (Rno)
- Mapk8: implicated via orthology, IEA based on Mapk8 (Rno)
- Mb: implicated via orthology, IEA based on Mb (Rno) | marker via orthology, IEA based on MB (Hsa), Mb (Rno)
- Mc1r: marker via orthology, IEA based on Mc1r (Rno)
- Met: marker via orthology, IEA based on Met (Rno)
- Mfn1: marker via orthology, IEA based on Mfn1 (Rno)
- Mir188: marker via orthology, IEA based on MIR188 (Hsa)
- Mir30a: marker via orthology, IEA based on MIR30A (Hsa)
- Mir30e: marker via orthology, IEA based on MIR30E (Hsa)
- Mir423: marker via orthology, IEA based on MIR423 (Hsa)
- Mir494: marker via orthology, IEA based on MIR494 (Hsa)
- Mmp3: marker via orthology, IEA based on MMP3 (Hsa)
- Mmp7: implicated via orthology, IEA based on Mmp7 (Rno)
- Mpo: implicated via orthology, IEA based on MPO (Hsa), Mpo (Rno) | marker via orthology, IEA based on Mpo (Rno)
- Mtor: implicated via orthology, IEA based on Mtor (Rno)
- Muc1: implicated via orthology, IEA based on Muc1 (Rno)
- Myc: marker via orthology, IEA based on Myc (Rno)
- Ndufb8: marker via orthology, IEA based on Ndufb8 (Rno)
- Nes: marker via orthology, IEA based on Nes (Rno)
- Nfe2l2: marker via orthology, IEA based on Nfe2l2 (Rno)
- Nos1: marker via orthology, IEA based on Nos1 (Rno)
- Nos2: marker via orthology, IEA based on Nos2 (Rno)
- Nos3: marker via orthology, IEA based on Nos3 (Rno)
- Nox1: marker via orthology, IEA based on Nox1 (Rno)
- Nppa: implicated via orthology, IEA based on NPPA (Hsa) | marker via orthology, IEA based on Nppa (Rno)
- Nppb: marker via orthology, IEA based on NPPB (Hsa), Nppb (Rno) | implicated via orthology, IEA based on NPPB (Hsa)
- Nqo1: marker via orthology, IEA based on Nqo1 (Rno)
- Ogg1: marker via orthology, IEA based on Ogg1 (Rno)
- Pax2: marker via orthology, IEA based on Pax2 (Rno)
- Pdgfa: marker via orthology, IEA based on Pdgfa (Rno)
- Pdgfb: marker via orthology, IEA based on Pdgfb (Rno)
- Pdgfra: marker via orthology, IEA based on Pdgfra (Rno)
- Pdgfrb: marker via orthology, IEA based on Pdgfrb (Rno)
- Pkd2 (polycystin 2, transient receptor potential cation channel): marker via orthology, IEA based on Pkd2 (Rno)
- Plat: marker via orthology, IEA based on PLAT (Hsa)
- Plau: marker via orthology, IEA based on PLAU (Hsa)
- Pparg: marker via orthology, IEA based on PPARG (Hsa) | implicated via orthology, IEA based on Pparg (Rno)
- Ppargc1a: implicated via orthology, IEA based on Ppargc1a (Rno)
- Prnp: implicated via orthology, IEA based on Prnp (Rno)
- Proc: implicated via orthology, IEA based on PROC (Hsa)
- Procr: marker via orthology, IEA based on Procr (Rno)
- Ptafr: implicated via orthology, IEA based on Ptafr (Rno)
- Ptger4: implicated via orthology, IEA based on Ptger4 (Rno)
- Ptgs2: implicated via orthology, IEA based on Ptgs2 (Rno)
- Rb1: marker via orthology, IEA based on Rb1 (Rno)
- Ren1: marker via orthology, IEA based on REN (Hsa)
- Ren2: marker via orthology, IEA based on REN (Hsa)
- Rnls: implicated via orthology, IEA based on RNLS (Hsa)
- Scgb1a1: marker via orthology, IEA based on Scgb1a1 (Rno)
- Sell: marker via orthology, IEA based on Sell (Rno)
- Serpina1a: implicated via orthology, IEA based on SERPINA1 (Hsa)
- Serpina1b: implicated via orthology, IEA based on SERPINA1 (Hsa)
- Serpina1c: implicated via orthology, IEA based on SERPINA1 (Hsa)
- Serpina1d: implicated via orthology, IEA based on SERPINA1 (Hsa)
- Serpina1e: implicated via orthology, IEA based on SERPINA1 (Hsa)
- Serpinc1: implicated via orthology, IEA based on Serpinc1 (Rno) | marker via orthology, IEA based on SERPINC1 (Hsa)
- Serpine1: marker via orthology, IEA based on SERPINE1 (Hsa)
- Sirt1: marker via orthology, IEA based on Sirt1 (Rno)
- Slc22a1 (solute carrier family 22 (organic cation transporter), member 1): implicated via orthology, IEA based on Slc22a1 (Rno)
- Slc22a2: implicated via orthology, IEA based on Slc22a2 (Rno); IEA based on SLC22A2 (Hsa)
- Slc34a1 (solute carrier family 34 (sodium phosphate), member 1): marker via orthology, IEA based on Slc34a1 (Rno)
- Src: marker via orthology, IEA based on Src (Rno)
- Tbx1: marker via orthology, IEA based on Tbx1 (Rno)
- Tfpi (tissue factor pathway inhibitor): implicated via orthology, IEA based on TFPI (Hsa)
- Tgfa: marker via orthology, IEA based on Tgfa (Rno)
- Thbd: implicated via orthology, IEA based on THBD (Hsa), Thbd (Rno)
- Timd2: marker via orthology, IEA based on HAVCR1 (Hsa)
- Timd5: marker via orthology, IEA based on HAVCR1 (Hsa)
- Timd6: marker via orthology, IEA based on HAVCR1 (Hsa)
- Tlr2: implicated via orthology, IEA based on Tlr2 (Rno)
- Tlr4: implicated via orthology, IEA based on Tlr4 (Rno)
- Tnf: marker via orthology, IEA based on Tnf (Rno)
- Tnfrsf1a: marker via orthology, IEA based on TNFRSF1A (Hsa)
- Tnfrsf1b: marker via orthology, IEA based on TNFRSF1B (Hsa)
- Uts2r: implicated via orthology, IEA based on Uts2r (Rno)
- Vcam1: marker via orthology, IEA based on Vcam1 (Rno)
- Vwf: marker via orthology, IEA based on Vwf (Rno)
- Wnt4 (WNT family member 4): implicated via orthology, IEA based on Wnt4 (Rno)
- Xdh: implicated via orthology, IEA based on Xdh (Rno)

Further genes annotated to more specific terms (4):
- Ak4 (adenylate kinase 4)
- Bmp7 (bone morphogenetic protein 7)
- Nog (noggin)
- Tek (TEK receptor tyrosine kinase)

Identifier: DOID:3021
Synonyms: acute kidney failures; Acute Kidney Injuries; Acute Kidney Injury; Acute Kidney Insufficiencies; Acute Kidney Insufficiency; Acute Renal Failure
Parent terms: is a kidney failure
Child terms with annotated genes: hepatorenal syndrome (2); acute kidney tubular necrosis (9)
